Phenotype: Abnormality of the tibial plateaux
Species: Homo sapiens
Database: Human Phenotype Ontology gene annotations
Identifier: HP:0003832
Parent terms: is a Abnormal tibia morphology

Genes with this phenotype in their diseases (1):
- TRAPPC2 (trafficking protein particle complex subunit 2): Spondyloepiphyseal dysplasia tarda (ORPHA:93284, occasional)
